# combined oxidative phosphorylation deficiency 1

Organism: Danio rerio
Source: Alliance of Genome Resources disease annotations
Evidence codes: IEA electronic annotation

A combined oxidative phosphorylation deficiency that has material basis in homozygous or compound heterozygous mutation in the GFM1 gene on chromosome 3q25.32.

Associated genes (1):
- gfm1 (G elongation factor, mitochondrial 1): implicated via orthology, IEA based on GFM1 (Hsa), Gfm1 (Mmu)

Identifier: DOID:0111474
Synonyms: COXPD1; early fatal progressive hepatoencephalopathy; GFM1-RELATED CONDITION; hepatoencephalopathy due to combined oxidative phosphorylation defect type 1; hepatoencephalopathy due to COXPD1
Parent terms: is a autosomal recessive disease; is a combined oxidative phosphorylation deficiency; is a hepatic encephalopathy
